# G-292-Clone-A141B1

Organism: Homo sapiens
Source: Harmonizome dataset Sanger Dependency Map Cancer Cell Line Proteomics
Set type: cell line
Association: gene-cell line associations by differential expression of genes across cell lines
Measurement: protein expression by mass spectrometry

cell line derived from Osteosarcoma Tumour (Cell Model Passports, SIDM00858)

Higher abundance (100):
TATDN1, HSPB6, DDAH2, MON2, TMSB10, NAPG, GSN, SYNM, WDR75, ASAP1, OXSR1, GNS, COPS7A, PFAS, RNF214, ADISSP, LOC100653005, OTUB1, WNK1, INA, PLIN3, ZNF292, BAZ2A, ZC3H7B, NCK1,
COQ6, LSM1, BAG2, TELO2, IFT122, BPGM, QRSL1, EIF4EBP1, CLTA, UBP1, PFKFB2, MSRA, SLIT2, ELL, LRRFIP2, EIF5B, BRAT1, EPS8, IGF1R, REXO2, PCM1, DYNC1I2, KLC1, CAND1, LLGL1,
DYNC1LI1, TTC9C, HMGA2, BAD, MAD1L1, SLK, XPOT, UBE2R2, KIF5A, HSPB7, HEATR3, NOA1, PPP4R1, TUBB3, VPS37A, TTYH3, PPP1R14B, CHD3, ERC1, RNF181, CHORDC1, TBC1D15, TGS1, LGALS4, LEMD3,
CDKN2C, MYH10, PDCD6IP, HOMER3, CAPG, GCLM, CDK4, NUDT1, ALKBH5, TRIM16, DYNC1H1, TUB, PAFAH1B2, CHMP3, SUSD5, RELA, LSM7, TES, CTHRC1, BAG4, DPCD, TUBB6, TRMT1, SHC1, ERI1

Lower abundance (99):
U2SURP IGHVII-60-1 RCL1 SFXN1 ELMOD2 ACADSB ACOX1 ARG2 COQ9 COQ3 NDUFA12 PRPF8 PEX14 POLG CYCS SDSL LGALS3BP HNRNPU MET ECH1 FAM8A1 WDR3 SHMT2 SLC25A11 CWC25
HSCB MRPS26 RALY FH MRPL53 TOMM5 RALA LRPPRC MRPL17 GDA MRPL16 DHRS13 HELLS ANKMY2 EMC1 MAK16 RBBP6 MRPL44 GPAA1 EFTUD2 DDX52 LOC105377427 ISOC2 SLC25A6 ISY1
TOMM22 NOM1 D2HGDH WTAP SNRNP40 BCAT2 AGK FCF1 PGAM5 WWP2 AAAS GOT2 WDFY1 UQCC2 PALS1 ZNHIT3 GHITM OGDH EIF1AX KIF22 NUSAP1 DRD2 MDN1 DPM1 TOMM40
TAF6 MRPS9 SENP1 SDHA TMCO1 DHX8 FASTKD4 LHPP CHLSN DHODH HERC1 ERAL1 HIBADH RDH13 INTS1 NUP160 CDCA8 GNAI1 NMT2 EMC10 NR4A2 DHRS1 TAP2 NUCLEOLINP2

Link: https://cellmodelpassports.sanger.ac.uk/passports/SIDM00858
